MFSD2A (Homo sapiens): relations recorded in curated interaction databases

MFSD2A interacts with ADRB2 (IntAct/BioGRID) [PMID 28298427]; ERVFRD-1 (IntAct) [PMID 26853155]; TMEM242 (IntAct/BioGRID) [PMID 32296183].